Organism: Homo sapiens
Source: Harmonizome dataset MotifMap Predicted Transcription Factor Targets
Set type: transcription factor
Association: target gene-transcription factor associations predicted using known transcription factor binding site motifs
Measurement: association by computational motif search

Genes (404):
MED23, PKNOX2, GBA1LP, ASS1, HKDC1, COG3, SCGB1C1, CASC3, SLC6A12, IQCF1, TPRG1-AS2, SLC17A7, AKR1D1, MIR1182, ADAM22, PRDM15, TXLNA, M6PR, TNRC6A, CCDC28B, MIR4781, MIR200C, TMEM71, PCDHGA3, FAM13B,
NBPF7P, SLC25A43, ADCY6, HLA-DOA, CDC42EP3, C21orf58, ABCC11, ZDHHC23, TLX1, NDST1, ZNF311, TGFBI, KRTAP20-3, LCN2, CARD18, TINAG, VLDLR, LAMB2, NAA60, CRB2, RASA4B, PHLDB3, TBX4, GRID2IP, ITPA,
BRSK2, TGM3, KLF8, FAT2, USP19, MYRIP, PBX3, GAPDH, GRIA1, GAST, PXDN, TBPL2, NUP188, CSN2, SMAP2, MIR5704, CHGB, VXN, ICA1, CSN1S1, PALM2AKAP2, SLC5A6, CHCHD6, ZNF565, PI4K2A,
ARHGAP24, ALDH4A1, LOC93432, IMPDH1, FRMD4B, SLC25A22, LPAR3, DAGLB, MIR5047, SLC22A1, CEP68, USP54, NKAIN2, RRAD, DDX11, CFAP299, SIGLEC6, NMI, PHB2, SCARF2, FNDC1, TFE3, H19, ARHGAP19-SLIT1, B4GALT2,
TRAC, ANKFY1, TARS3, BMF, DENND4A, OVOL1, ARHGEF10L, MIR877, TMEM218, LINC00861, NOD2, SPINK1, NEDD4L, PROCA1, CNNM1, LOC100131626, MIR4453HG, EHBP1, CPNE8, ZNF655, PITRM1, MEP1B, IHH, PPARA, GPX7,
PTPRF, AUTS2, GAB3, IZUMO1R, KYAT1, PI16, FHAD1, SVEP1, FAM32A, ZC3H3, LTB, GRWD1, CAPN1, PSMC3, JPH4, TRARG1, MAP4K4, STARD4-AS1, CCDC30, DMBT1, MIR3646, PARP6, DUOX1, CCRL2, TULP1,
DCUN1D2, DNAL4, NXPH4, MLH1, ADGRG7, KLK7, TTC21B, PACS1, PDCD11, DLGAP1-AS3, PTPN6, SLIT3, NOX4, FAM43B, HYPK, NKAIN3, HERC4, MT-TA, ABTB3, HEATR3, P4HA3, IPO13, ZNF618, CDAN1, CNTNAP2,
ASPH, IGFL4, LINC00272, PATJ, CERS5, ZBTB9, PANK4, TRIM3, CBLN2, GBP4, MLXIP, SASH1, SCAMP5, DGLUCY, SPRR2G, SH3GLB1, OR8B2, PLEKHG1, TMEM25, PHGDH, POLM, SMYD5, LGR6, ZNF785, ARPC2,
TXNIP, KLF4, TAGAP, UPK3B, CCDC191, NKX2-2, FCER1A, AZGP1P1, SMIM3, CIC, SNORD54, PRSS46P, PPP1R3F, TSGA10, OXA1L, SUSD2, CACNG5, TMEM11, CCDC78, CPN2, GLP2R, CEP20, PDSS1, SLC22A24, DCSTAMP,
C1GALT1, LRTM1, KIF9, SCGB3A2, SPPL2A, ARL6IP5, PHC3, NCF1, MARCHF9, TFPI2, SAXO1, ALDH8A1, MAGEB1, CECR2, LINC00629, LIPE-AS1, TACC3, TRIM72, C1QTNF1, RPRD1A, ATP1B1, MIR4297, LOC729683, TRIM39-RPP21, SYCE2,
KPNA1, WBP1L, TANC1, TPH2, PON3, ZNF280D, LMO7, LIN7A, RNY5, ZNF740, AHSA1, ZNF274, POU4F1, SFTPA1, ZDHHC5, LOC158435, IGSF1, NUCKS1, RNF186, LINC02817, AMZ1, LOC728392, CCDC86, LMAN2L, NOL6,
CKMT2, LINC00299, MIR500A, CHI3L2, SLMAP, SLC9A2, CD247, MBD4, TLCD3A, TMTC2, LINC02905, PRR7, LPCAT3, DDX12P, SMCHD1, TMEM260, VCAN, CEP128, FLJ46066, SEC11A, HSPBAP1, TAF9, LOC100506713, EIF2B4, NAA10,
PAQR4, ALOX12B, EIF3J, DNAJB5, MYL6B, MIR5581, PFKFB2, ENTPD4, NFASC, PRMT8, DNAAF1, CHL1, RASSF4, BTNL9, ITGA3, POLD1, EFNA1, MIR4294, CTSE, CALCOCO1, PDGFA, NYAP1, CATSPERE, S100A1, ARFIP1,
RPL15, C17orf58, STK36, PRKAB2, ACP1, GREB1, TTC9B, EMSY, TRAF3IP3, FKBP11, ALDOB, MIR5003, LRCH4, ARHGAP36, BTN1A1, CDH20, RHBDD3, ITPKC, SLC7A10, GJA4, DENND2D, SLC8A1, DUSP21, XXYLT1, OTOS,
LHFPL3-AS1, NDRG4, SYNRG, PSMF1, GPR37, LALBA, RASGRP3, TLE1, CA3, CBLB, PRSS27, ACTR1B, AGXT2, ARAF, DUSP28, MIR4470, CUL4A, ABCA3, FYB2, GUCY2F, LARP1, PHACTR3, ABHD3, ARFGEF3, GPRASP2,
POLR3H, RELCH, EXOC7, SPATA8-AS1, PKIA, POP5, ATG3, MED24, MIR107, SYMPK, SUFU, EFEMP1, AIMP2, DHX34, LAMC1, MIR4783, CFAP263, ZKSCAN8P1, PRSS16, DRC3, RAB10, HCCS, HACL1, PLPPR2, ADRA1A,
CYP19A1, KMT2D, RAB39B, ASAP2

Gene list: PR, GR
